Organism: Caenorhabditis elegans
Source: Gene Ontology annotations
Aspect: molecular function
Evidence codes: IBA biological aspect of ancestor

Genes annotated directly (2):
- chil-14 (Glyco_18 domain-containing protein): enables, IBA
- chil-10 (GH18 domain-containing protein): enables, IBA

GO term: oligosaccharide binding
Binding to an oligosaccharide, a molecule with between two and (about) 20 monosaccharide residues connected by glycosidic linkages.
Identifier: GO:0070492
Parent terms: is a carbohydrate binding
